Organism: Homo sapiens
Source: DSigDB
Evidence: PubChem bioassay activity

Targets (9):
- GPR183 (G protein-coupled receptor 183)
- TDP1 (tyrosyl-DNA phosphodiesterase 1): Potency 20.5962 uM
- MC4R (melanocortin 4 receptor)
- TNNI3 (troponin I3, cardiac type)
- IL1B (interleukin 1 beta)
- MAPT (microtubule associated protein tau): Potency 7.9433 uM; Potency 19.9526 uM
- TNNC1 (troponin C1, slow skeletal and cardiac type)
- TNNT2 (troponin T2, cardiac type)
- ATXN2 (ataxin 2): Potency 31.6228 uM

Compound: Xanthoangelol
